Organism: Nakaseomyces glabratus CBS 138
Source: Gene Ontology annotations
Aspect: molecular function
Evidence codes: IEA electronic annotation

Genes annotated directly (1):
- CAGL0G03553g: enables, IEA

GO term: SUMO-ubiquitin ligase activity
Isoenergetic transfer of SUMO from one protein to an existing ubiquitin chain via the reaction X-ubiquitin + Y-ubiquitin = Y-ubiquitin-ubiquitin + X, where both the X-ubiquitin and Y-ubiquitin-ubiquitin linkages are thioester bonds between the C-terminal glycine of ubiquitin and a sulfhydryl side group of a cysteine residue.
Identifier: GO:0140082
Parent terms: is a SUMO ligase activity
